Factor: NR2F1 (nuclear receptor subfamily 2 group F member 1) (part 2 of 4)
Species: Homo sapiens
Database: GTRD 20.06
Method: at least one ChIP-seq meta-cluster of the factor in the promoter, -1000 to +100 bp from the transcription start site

Bound genes, continued:
PLEKHG3, PLAGL2, AFG3L2, BRD8, ENSG00000255354, CDC20, PLEKHA3, ENSG00000148362, VPS13D, CLBA1, MLKL, TMEM167B, NREP, AHCYL2, RNF11, LINC02955, C12orf76, SMIM19, CYP26B1, NUDT16L1, ITPR1-DT, ENSG00000260778, SYDE2, ZNF141, PREX1,
TRIM36, CUL9, TBC1D29P, PASK, TAF1C, OTOAP1, RNASE4, ARHGEF11, HLA-DQA1, CTH, ZNF195, ENSG00000224441, RHBDD1, SERPINI1, RNU7-183P, PKLR, SIRT3, PLEKHG5, MAGEF1, SEC23A-AS1, ENSG00000277327, ENSG00000184068, ADGRL1, AMPD2, PTPMT1,
SLC25A19, TRAPPC12, CHURC1-FNTB, PLD1, KRT78, PIERCE1, ATP6V1D, ENSG00000280326, WWP2, S100A16, DNM1, TARBP2, MAST2, ITPK1, ENSG00000244036, GOT1-DT, ZFP1, GATD1, LNC-RHL1, CBX4, MCOLN2, GAL3ST4, CPA1, ENSG00000278400, CRYBG2,
HBS1L, ZNF429, HSBP1, CFAP299, TRMO, C19orf67, DHRS4-AS1, SCUBE1, PSMB1, COL4A2, ENSG00000239523, ENSG00000167774, LINC01925, CT45A1, RN7SL692P, PITPNA-AS1, C10orf95-AS1, STK40, DAPK3, LINC00112, PARP10, ENSG00000283143, ELP6, ENSG00000202360, GMNN,
JAG2, ENSG00000268267, ABHD6, EDIL3-DT, SMPD1, ENSG00000230457, DDC, RB1CC1, ITGB5, ENSG00000227773, HMGB3P27, MSL1, ENSG00000254091, COL9A2, MAOB, MRPL11, SPIN1, HGFAC, PTDSS2, SNRPC, CEP104, STARD4, OSTM1, CLK4, CGGBP1,
LSP1P4, KIAA1217, ENSG00000272772, SELENOV, PBK, SNHG25, CABP1, ENSG00000259235, ENSG00000228835, AL589990.1, HIPK1, SMYD3-AS1, AKAP8, LINC02730, TFF1, KLHL29, DNAJC27, PEX2, DAPK2, CLK3, TMEM225, UBAP1, RN7SL688P, LOC730098, ENSG00000230183,
INPP1, TGIF1, MIR3684, RPL32P3, TMEM140, CCDC127, COCH, LOC105374629, PGRMC2, PDPR, RGS3, SLC35G2, ENSG00000185168, CELF3, MGAT3, CRADD, LMO1, LINC01451, STN1, XXYLT1-AS1, LOC124902108, SLC38A2-AS1, NDUFA6, AL135960.1, NFX1,
SHFL, ENSG00000279320, CYP51A1, ENSG00000271849, NUCB2, NIPA2, DIABLO, ENSG00000188365, EIF3D, ENSG00000280311, IFNLR1, CT45A10, RNFT1-DT, USP35, SLC9A6, ENSG00000232065, KRT18, TMEM203, SLIT3, DYNC2I2, SUPT7L, TLCD2, DNAAF11, ENSG00000242444, ENSG00000229906,
AC084018.1, KCTD20, PCBP4, ENSG00000253852, AC124254.2, AGO1, COMMD6, ARPC5L, USB1, FARS2, SNX6, AC007570.1, ENSG00000258815, HCN2, TBC1D8B, MLLT1, RNU6-1084P, ZNF7, AFG2B, ANXA11, NDUFV3, SYCE3, FCRLA, ENSG00000224968, UBE2B,
RNU6-1237P, LINC02028, ENSG00000226912, ENSG00000226056, LPAR2, LRGUK, CFDP1, AGT, DHRS11, AC008440.3, ZNF341-AS1, ALG1, AC104640.1, FAM228B, SYNGR4, SCAF11, SOS1, MYLIP, POLR3E, IKBKE, ENSG00000263482, ZBTB37, MCM9, ADAR, STX18,
SLC66A1, DNM3, AC135012.1, WFDC10B, LRRC34, ISL2, ENSG00000237279, TRIM16, RPS3A, LRPPRC, MIR7976, SLC7A5, POLDIP2, CAPG, TRMT10A, SHISA5, AOC4P, SAXO6, CHST15, SOD1, CMPK2, AC034232.2, JUNB, AC009271.1, RPS2,
WDR59, FUNDC1, GOLPH3, MDH2, COL17A1, PPP2R5B, GLDC, MIER1, HSPD1, CBFB, LINC00494, MIR8078, SMURF2, CDKN2D, DNAJB14, OR7E14P, IKZF2, POLG, MISO1, SOWAHD, USP42, TRIM29, SRRM1, XKRX, MCRS1,
NTHL1, GADD45A, RMND5A, ENSG00000253234, PPP2R5C, AC073283.2, FBXO33, RNA5SP429, ZNF177, GPN3, CPSF1, ENSG00000198454, DENND10, GIPC2, DUSP6, FASTKD1, TMOD3, TRAJ11, SLC6A12, UBASH3B, SFXN5, COL13A1, RASGRP4, ENSG00000271220, ANKRD40,
AXIN1, USHBP1, UGDH-AS1, PABPN1, Z82244.2, TGILR, LSM12, AC009505.1, EIF3K, ACO2, CAMK2G, SSBP3, F11R, SLC47A2, RPL26, ENSG00000230137, ENSG00000206828, DNA2, ENSG00000124593, MCAT, ZNF697, SLC25A24, APC2, ENSG00000280419, CDK5RAP1,
ENSG00000254067, KMT2A, ARHGAP24, SRP54, TTC7A, TRPM4, KBTBD2, OSBPL5, AC145207.1, CCL4, PABPC1, LMBRD1, TMEM82, KIAA1614, SLC33A2, SMAD3-AS1, IMPDH2, SORL1-AS1, AC009139.1, ENSG00000249334, AIM2, ENSG00000164053, UBALD1, ATXN7L3-AS1, RAD9A,
SYNGAP1, EP400, ZMYM2, TOX4, AL133240.1, HSD17B1-AS1, ENSG00000227634, ID2, CPTP, AP000350.5, WDR62, ENSG00000261727, NBPF11, ANKRD53, PTCD3, GINM1, MACIR, ENSG00000255507, MTA3, ENSG00000259687, LINC02139, CTSB, RAD50, CABIN1, IQANK1,
MARK2, EHD4-AS1, KIF26B, ENSG00000280129, ENSG00000231162, KLF11, DNAJB9, RNU6-728P, AC135782.3, TMEM254, CERS4, LMNA, SLCO3A1, AC009133.4, IQUB, PALM, KIF3B, TRIM67, ADAM15, PEX12, ZNF302, MICALL1, ENSG00000230138, PITRM1, ENSG00000179082,
ERGIC3, RPL31P38, FHAD1, CNIH2, AL390816.1, LOC112268198, CAPN3, TMEM230, AP002761.4, TMEM51-AS1, ETFA, DCUN1D2, TNNC1, MASP1, NDUFS2, ENSG00000235043, BANP, EXTL3, TMEM156, ANXA9, ZCWPW2, HIBCH, DMAC2L, CHCHD7, NHEJ1,
AC015574.1, ENSG00000205424, ZNF101, SNHG7, PRR5L, MGAT4A, OVOS2P, DEF6, MINDY4, PSTPIP1, ZFP30, PTPN4, AC005606.2, AL365181.4, NOL8, ZNF681, CEP164, INKA2, HIP1R, RNU6-954P, CCR5, ENSG00000279117, SMCO1, INSYN1, UBFD1,
ZAP70, ENSG00000279140, DDX19A, COL19A1, SMARCD1, ABCF1, AC104564.4, ENSG00000265415, CLEC4OP, CRPPA, MYBBP1A, CEPT1, AGPS-DT, VLDLR-AS1, USP19, PLS1, CLIP1, LINC01056, VPS4A, GCGR, AC055717.2, RPS6KB2, ATP5MF, HERC1, MINDY2,
BRCA1, NOSIP, ENSG00000279407, MIR30C1, NXN, MIR3180-4, MTMR2, ZNF813, PCYT2, LINC02652, PHF7, MTERF3, MALT1, ILF3-DT, TZMP1, FDPS, SMARCD2, TUT4, AC009086.2, ATXN2L, ENSG00000273270, GPX5, TRMT10C, LIN37, LINC02623,
RPL24, EEA1, ENSG00000231369, LINC03143, ENSG00000197912, HSD17B6, AC108868.2, PTER, NXPE3, AC001226.1, IGFL4, LGALS2, CHCHD10, RANBP9, GJC2, ITSN2, ZC3H6, MIR933, AC023481.1, KMT2B, AC006435.1, ENY2, LIX1, NEMP2-DT, CYTH3,
ACP2, HMGXB3, CDK12, ORC3, BCAR1, ADCY10, RCCD1, ENSG00000280403, DSG1-AS1, ISG20L2, HADHA, ENSG00000279066, IGSF23, ENSG00000111780, DBP, FCHO2, ULK1, HSF4, ARAP1, PTPN7, ENSG00000227766, CTCF, OXR1, KHDRBS3, SHC1,
ENSG00000278942, SLC66A2, SEMA3F, AC104794.2, AL109614.1, DHCR24, DNAJB1, PUS10, PM20D1, MARCHF9, LZTS2, PDP1, DGKQ, MS4A6A, SYVN1, NRDC, BOP1, GH1, AL359878.1, HS1BP3, PACRG, SLCO4C1, PRDX4, ENSG00000270578, LOC105373525,
A2M, KIAA1586, TBC1D10A, CLIC4, EPS8, LURAP1, SF3A3, TNS2, LINC02909, BBLN, TBCEL, ENSG00000272679, ORM1, AL139120.1, PIDD1, SLC27A6, CHTF18, FOXN2, CPED1, ATP6V0D1, CDKL3, MRPS30-DT, TKFC, POLR3B, B2M,
AC128709.3, CISTR, BOD1L2, PRR29, RHBDF1, KRT77, CYB5R5, AP002518.2, ENSG00000230834, ABR, ARB2A, AL021578.1, IGLV4-69, FKTN-AS1, SH2B3, PHF5A, AL356309.1, CFAP161, ANKRD36, ENSG00000260650, LARGE2, SLC39A6, TMEM59L, TRIT1, KLK13,
SIK2, MSL3, IPO9-AS1, AC025259.1, MXRA7, HMGB3, TOMM7, AP2A2, NF1, TMEM51, FADS1, YLPM1, AC009570.1, LAMTOR3, LCMT2, ROMO1, JUP, FAM174B, LTB4R, LHFPL2, ENSG00000283196, ENSG00000257512, PHC3, LINC00933, ENSG00000131982,
LOC124904542, ENSG00000242162, SNORA10, CDH5, TBL1XR1, PCOLCE, ZNF823, PKDCC, ENSG00000274430, VEZF1, TNFRSF9, ANKRD36B, ADIRF, DECR1, UBE2R2, ENSG00000259279, LARS1, RADIL, MON1A, LARP7P1, CD7, CACUL1, ENOPH1, RHOC, TSPAN18-AS1,
TRCG1P, ENSG00000275198, SULT1A2, MRPS22, CLN8, EPB41L2, ENSG00000279173, SEPHS2, CREB3L2, COA6-AS1, CHRNA5, RPL7L1, ZNF614, AKR1B1, ENSG00000235501, EPS8L2, GEMIN8, TRPC4, ENSG00000182621, PROSER3, LINC00886, SLC44A3-AS1, HACD2, AC023906.3, GALNT12,
GRM7, AC026202.3, NFE2L2, AL138895.1, LOC780529, SPINK4, GPANK1, ENSG00000280186, ENSG00000254286, RNU6-800P, ZNF607, FAM20B, SCAT1, SETD5, MFSD12, DHFR, TRPM7, ANXA6, RNU4ATAC11P, LOC124906348, KCTD5, SELENOO, MAEA, ARHGAP25, AC011389.2,
RBBP4, HIPK1-AS1, CXCL12, DONSON, TRAPPC14, ERVK3-1, MVD, SLC26A10P, AC026458.2, ENSG00000227799, PEDS1-UBE2V1, PUS1, EPS8L1, FDX2, HECTD1, RNASEH1-DT, ENSG00000272888, GAPVD1, ENSG00000277859, UCP2, GOLGA2, PARL, RHEX, ANO2, PLXDC1,
LRWD1, LINC00240, ENSG00000251135, KIAA2013, SNORD43, NARF, AL451164.1, CAMP, CD47, SHLD3, DNAJA2, MRS2, TTC28, AC005759.1, ENSG00000172014, COL18A1-AS2, OPRL1, HEY2, NLRX1, DCAF12, ENSG00000223782, DOCK7-DT, NUP62, CCAR1, ENSG00000269680,
PDE9A-AS1, MAPKBP1, ENSG00000231625, PTCD2, SLC41A3-AS1, ORAI2, SLC27A5, LOC105370047, ENSG00000246889, WARS2-AS1, ZNF562, LINC00574, IFI30, AL049780.2, AC008897.2, ENSG00000224093, COMMD4, ERRFI1, NDRG4, CHLSN, MYO9A, FOXA3, VWA8, RAC1, LOC124903667,
RGS10, ACOT9, PCGF2, LHFPL4, KAT2B, LCAT, ZNF780A, ZNF252P, SEPTIN8, TTC12-DT, LBX1-AS1, MBD6, TBK1, RPL5, CCR4, CLDN23, NPAT, LOC93429, ADGRG3, PPP1R26-AS1, ENSG00000253618, CPLX2, RNU7-96P, CDK5, CYP4F8,
CCDC42, ENSG00000273066, LINC00575, ENSG00000279752, DSC2, DELEC1, LINC01929, PNKP, DDX54, SPPL2B, TIE1, PEPD, ADAMTS3, C14orf93, FZD9, RPS10, DCAF15, ATP2C1, MPP1, TRAF7, ENSG00000226435, SCIMP, FAM131A, IRF8, ENSG00000218018,
TNIK, KCTD10, ASPHD1, MEX3A, SRRD, SRD5A3-AS1, CHKB-DT, GPR157, ZFPM2, PROS1, TOB1-AS1, RGL1, SCGB1A1, BIRC2, SRGAP3, PHC2, RPS7P1, HP, SP4, DZIP3, MATN3, SLC4A1AP, NCBP2AS2, PNPT1, B4GALT1,
PCMT1, LYPD6B, TEX14, AC004908.2, ENSG00000260519, C2orf72, MSRB3, MAG, COL6A2, PPP6R1, PI4K2A, SPMIP4, TET3, THUMPD3, ABL2, LINC01585, NR1I3, CFL2, KCNK10, MAP3K14, AC012485.2, OTUD5, AC069079.1, PHF20L1, KDM5B,
FAR2, DHCR7, LOC124904642, ENSG00000231188, ENSG00000224614, AC092431.1, RACK1, RNF187, KLHL27, NFAT5, PDXP, SAT1-DT, HMX3, FAM90A1, LINC01270, CHCHD2P1, MTTP, POLR2B, CCDC43, GRB7, PRXL2B, RPS6KL1, PSMD10, TRUB2, FTH1,
FGD2, ENSG00000259466, CSAD, ENSG00000280968, ENSG00000237139, KIF6, MIR1205, ZNF570, MIR554, ZBTB42, RNU6-437P, ZZZ3, EEF1AKMT3, CEP170, AC093916.1, QSOX2, TNS1, SLC26A6, NDRG3, COPS7A, GPR137B, SKIDA1, CCNB1IP1, PEX11B, IGFL2-AS1,
CHN2, NHLRC3, NFXL1, SYT17, ZDHHC7, RN7SKP145, CEP85, MLLT3, ENSG00000266824, ZNF18, CIMAP1B, NCAM1, CD74, AL360012.1, MARCHF8, LINC00216, ADRA1A, ENSG00000254680, AL031768.1, POC1B-GALNT4, DNAH3, RAD23B, ENSG00000246323, AC027801.1, LOC124903931,
CCDC92B, ABHD3, HMCN2, AC068418.1, ENSG00000271380, FOXD1, ENSG00000233766, DNAJC27-AS1, SLC12A2, DALRD3, PHRF1, MYL4, AC083843.2, ENSG00000262772, PABPC4, CTR9, BCAS3, ENSG00000256637, SLC38A8, ALG3, TTYH1, GRAMD4, AC114489.1, ENSG00000235636, EPAS1,
ENSG00000273155, SNAI3, RCBTB2, EHMT2, ATG7, VDAC1, ANKS3, LTBP4, GALNTL5, SLC25A39, ENSG00000232457, PDE7A, AC063965.1, ENSG00000254791, VTA1, MIR4252, ENSG00000269019, MCF2L, AC105020.6, MRPS26, EEFSEC, ABHD18, AL160313.1, LRRC71, CPSF6,
ZNF594-DT, NEK7, GALNT10, PDXK, MAGIX, AKAP1, MRPS23, AL357673.2, ORMDL1, ENSG00000271581, CAMSAP2, CCNE2, MZT2B, KDM5C, ENSG00000255292, YPEL2, NKAIN4, NLRC5, PBX1, ENSG00000275634, GPT, ANKHD1-EIF4EBP3, ADD3-AS1, PCGF3, ENSG00000254979,
KHDRBS1, POFUT3, FRA10AC1, GSK3A, KLHL28, EPS15, LNX2, NADK2, ZSCAN30, IMPA1, RPL23AP6, AC011498.2, CREB3, RNU6-237P, RGS6, DTX4, TTLL9, ZNF215, ABCD2, ANKRD28, TRGV3, AC005225.2, NRG4, ENSG00000269514, CEP41,
MIR4441, AMN, KAZALD1-DT, TBC1D19, ZFPL1, RPS3AP18, FXYD6, DYSF, AP3M2, FOXP1, GUCY2F, NR0B2, ENSG00000268889, GPX2, ANKRD20A11P, DOC2B, CHRNE, DDX51, ERC1, DDHD1, USP40, TMEM105, CRIP1, AC016556.1, ENSG00000265758,
CD55, CTPS1, KRT5, C1QBP, RABL6, MIR4259, ADO, RNASEH2A, ENSG00000279369, PLEKHG1, DNAJC11, ANKRD33B, ATP10D, ZNF610, PSMD2, ERLIN2, TNFRSF10A, RFESD, LBX2-AS1, RPL22L1, AC105020.5, ZNF837, SLC25A51, CDON, VEGFD,
ARIH1, ENSG00000282024, SLC37A1, AFF3, ZBTB40, TOP3B, ZNF559, DIPK1A, APOBEC3G, PRKACA, ENSG00000228144, CDC14B, SMOX, PUSL1, ESPN, ENSG00000248334, POLR3K, TMEM169, ZCCHC17, RN7SKP46, SNAP47, CISD1, ENSG00000257818, CCNK, ENSG00000255144,
TIGD2, GID8, SMYD4, MDGA2, HEMGN, HLA-DMB, CERK, AC025048.1, METTL9, CRK, LOC124900476, AC121338.1, SNRPA, ENSG00000276805, ENSG00000267858, OPRK1, ENSG00000228589, SRA1, CARD14, ENSG00000236354, ZNF23, ZNF768, FAM230H, MYEOV, LINC02846,
MS4A15, GIN1, CALD1, AREL1, U91324.1, PAQR4, RNU1-52P, ACSF3, RBM39, SEC13, MED15, ENSG00000250347, TMED4, RAP1GAP, NQO2, PACRGL, ENSG00000166848, TRAF3IP3, GATD3, AIFM2, TLN1, DNAJC25, NRDE2, MAGEA4-AS1, ENSG00000253917,
CSAG4, STAM, ENSG00000271040, TSC1, SOX12, SLC22A9, PDGFB, PIGZ, ENSG00000228141, ARHGAP5, CBS, AL365258.1, ENSG00000230715, DDR1, METTL25, KHNYN, LOC105371824, LOC105372295, UQCC6, ENSG00000215154, RAPGEF3, AP000944.1, PHOSPHO2, ENSG00000261886, AC135178.2,
NME4, TXN, CRX, FARP2, NFS1, RNU4-38P, CELA2A, PAN2, NMRK2, CATSPER1, OTULIN-DT, TTR, TUT1, LRRC28, RPL37AP4, HTATIP2, CCDC85C, CMKLR1, AC010333.3, ATP6V1B1-AS1, AC005828.4, BFAR, PCNX4-DT, SDF2L1, RN7SKP192,
RAB27A, LOC642474, RXRG, AC110792.2, NOP53, ENSG00000250222, TBC1D10B, ENSG00000221031, ZNF844, JRKL, IRX2, AC145285.3, ROBO1, SDCBP2-AS1, SSBP3-AS1, SLC2A1-DT, NEK6, PPFIA4, ARMC10, HEXB, ENSG00000277502, ENSG00000271119, DACT3-AS1, PIAS2, MRPL35,
TTC33, VCAN, CRABP2, ARHGEF37, CCNC, SERGEF, PPP1R7, AC103702.1, RNU6-1196P, ENSG00000281348, ARPC1B, TMEM69, ZXDC, LOC100505942, AL161785.2, SNORA70B, ZFAND2A-DT, LINC00114, ANKRD18B, RNF215, SLC2A4RG, PNPLA1, RN7SKP168, NANOS3, FAM187B2P,
DPP7, CEP192, LYRM9, CATSPER4, NME2, SLC9A7P1, SDHAF1, SOX6, CAPZA2, ENSG00000281010, PER1, AXL, FAM174C, ENSG00000278813, CDHR3, DPH5, ENSG00000279713, AC127024.2, TXK, TOM1, BAP1, ENSG00000248503, RPL7P18, CEACAM21, ENSG00000256407,
AC025287.2, LINC01485, NCMAP, AC007849.1, TMCO1, ARRB1, LOC100506405, TRIM37, KCNMB4, AKR1C1, DIP2A, ODAD3, NIBAN1, ADGRG7, TPD52L2, LYSMD4, CTDP1, OSCAR, LAMTOR4, ATG4D, LSM7, CCDC174, ZFAND1, ENSG00000257924, ENSG00000250437,
ENSG00000253549, CILP, ERP44, COMTD1, PHKA2, PHTF1, MTF1, DNAJC6, LY9, RPL34P1, ATP5MJ, SLC38A1, ENSG00000280187, DHX30, IGHV3-16, APOA1, LINC00869, THEM4, KREMEN1, AHSP, TRAP1, RNASEK-C17orf49, RNA5SP146, PSG4, CALM1,
CDK17, BLCAP, TRGVB, AC026461.3, GPC6, GPS2, RND2, JMY, IVL, AGPAT3, RPL23AP82, MIR499B, SLC15A3, DKK1, LOC105371062, SOAT2, ENSG00000214347, TMEM243, ENSG00000215006, AC136475.7, IMP3, ZNF593, IPO7, LLGL2, ENSG00000237978,
SACK1F, SNX1, CTNNB1, PRUNE1, ENSG00000224027, SCG3, P2RX7, CHPT1, SEPTIN9-DT, DNAJC1, SNHG8, DPP8, RERE, FCRL2, STON1-GTF2A1L, LRRC8E, FAM50A, JMJD1C, RBFOX2, CLN6, VIL1, DAP3, LINC02754, SULT1A1, FAM21EP,
PCMTD2, MIXL1, TMEM221, HNF4A, EIF4A3, GALNT1, TTI1, AL137796.1, EDEM2, SCAMP1, ST8SIA1, ZNF212, RNY3P11, IFNGR2, TMEM41B, KRT7, KDM6B, ENSG00000259467, CD37, C1GALT1, ENSG00000259856, MFN2, FASN, ZNF587B, ARID3A,
PHACTR1, RIMS3, PCNX4, DLG1, AC091979.2, PIK3R4, APOA5, ATF7-NPFF, DTWD2, LINC02509, ENTPD5, LOC105372738, GALNT9, MPDZ, ENSG00000249203, AC104662.2, GOLGA8M, APEH, SP1, AIG1P1, MICOS10-DT, ARHGEF10L, ENSG00000281311, AC107294.1, PRMT2IP,
CORO6, RPL32, LINC02348, LOC124901405, MIR199A1, ENSG00000278922, EEF1A1, STKLD1, APBA3, RPS15AP29, ZYG11B, RPE, TTC23L, RAB5B, CCND2, TTC12, MRTFA, ZNF213-AS1, AC140118.1, SACK1A, NACA, LSM2P1, TBL2, ENSG00000279164, TIMM17A,
H1-10, ATP8B2, KDM1A, TRMT44, LINC02363, PRSS27, ENSG00000269761, CCDC59, MED26, ENSG00000267121, CASC18, ZNF621, MHENCR, SZT2, CST13P, MYLK, SCAF4, SYCE1L, KLK8, PLCD3, RAP2C, COA1, NOTCH3, FFAR2, ENSG00000226067,
ENSG00000228201, NPAS2, VTRNA1-3, NCOR2, PPAT, APH1A, CELSR1, SFXN4, SUMF2, FUT8, HSD17B8, GBA1, AC024267.6, PSKH1, CDK20, IPPK, RCE1, S1PR3, FUBP3, AL050403.2, ADH4, COPA, TEKT5, LINC02168, AC009309.1,
COG1, ZNF451, MEMO1, ARHGEF17, BCAT1, MCEE, UBE2T, CALR3, AL590385.1, PTEN, CNN3, PLSCR4, IGLV2-33, CTSL, CD86, ENSG00000259709, SARS2, SSBP2, AP000347.2, MAP3K9-DT, DENND3, ZNF596, ZBTB32, SLC13A3, RNU7-60P,
AGXT, FUT6, YPEL4, ANKRD9, ZFHX3, ANP32B, ENSG00000258674, MEIS2, ENSG00000232104, MYNN, FOXO4, AFF4, MRPL12, C15orf61, UMPS, TM4SF19-AS1, DNAJB5, SLC22A31, RGP1, AC015522.1, CCDC97, ANKRD52, PARN, AC245052.1, ATP2B4,
NUDCD1, HADH, TMBIM4, ZNF12, ENSG00000253390, H2AC13, TBC1D9, ZNF274, H2BC18, CD6, XXYLT1, ENSG00000260093, PPRC1, LOC645967, NVL, MIF, SDHAF4, RTL10, CD27-AS1, SRPK1, SNX21, POM121, HYCC1, ENSG00000272086, DHRS4L2,
AK1, ESYT2, HEATR5A, HOXA13, ENSG00000255921, ENSG00000251461, BNIP3P8, COTL1, TMEM240, AC068205.1, ENSG00000281359, ABCC5, ZNF605, SLC12A1, AMIGO1, C17orf58, ENSG00000250622, ST6GALNAC6, AC055716.3, ZNF426, GTF2IRD1, RNF5, FADS3, MIR3168, NRG2,
GPR137, VIM, CELSR2, AL354824.1, ZNF747, CCL22, TSG101, UBE2Q1, RPL12, ENSG00000262681, CYGB, PIAS4, RN7SL101P, DDX41, ENSG00000267395, LOC102723324, SLC25A32, COX18, AKAP17A, NBPF15, ENSG00000248127, ENSG00000278860, PEDS1, FAF1, AC008569.2,
ENSG00000242073, AL023803.3, AC002368.1, MRPL36, GGNBP2, PCYT1B, VLDLR, FLI1, TATDN2, SPATA13, ENSG00000235354, RTEL1, AL133299.1, AC053503.5, SNX8, TUBGCP2, HERPUD2, LINC02961, HMGN3-AS1, RALB, GGA1, SAMM50, NDUFA10, PRDM10, ECE2,
ENSG00000225880, SRSF4, GPC2, ENSG00000260285, SETD1A, GPRIN2, AL121890.5, ENSG00000226239, ZNF468, ENSG00000277941, SIGLEC5, SLC22A5, KIF13B, CRIPT, SEMA4D, CARD10, ITM2C, ENSG00000236156, H2BC15, SUMO3, LRFN4, POMGNT2, PCK1, OGDHL, FCRLB,
KLHL7, PRKCE, AC027045.2, ENSG00000283000, LAMC1, ABCC6P1, LOC105371279, PRKD2, LSM11, IK, WDR41, SNIP1, RFC1, ENSG00000258186, SCYL1, ZNF696, TRIM50, B4GALT6, HIGD1A, SLC35H1, CLPSL1, CAP2, DAND5, ITGA5, ENO3,
PSMD11, CALY, POLD2, SLC18B1, R3HCC1, MIR4519, ENSG00000279363, MLST8, ZNF664, ENSG00000259685, ENSG00000273154, MRPL16, LINC03057, RAB3A, MOCS2, HACL2, PPP2R5A, AKIRIN1, ATXN1L, DEDD, THG1L, FKBP1B, KHDC1, LIPT2, TRGV1,
PRDM15, C16orf54, ENSG00000176124, ACAD8, CCSER2, HSPE1-MOB4, XNDC1N, GPT2, ZBTB39, G6PD, ERI3-IT1, CRPPA-AS1, PCCA, LINC01264, EXTL1, GMEB2, CLPB, NOXA1, USF2, ENSG00000235438, CCDC91, RASSF2, TMEM190, WSB2, SNHG11,
ENSG00000268903, ENSG00000254610, NPL, QKI, ADAMTS14, ERCC3, FHIP2A, VASH1, ENSG00000226853, RBM28, MTLN, ENSG00000270177, GZF1, C1QTNF12, ADAMTSL4, AC067750.1, LRBA, CEP128, WBP4, NEK2-DT, EPHA2, ABI2, RASA2, LRCH1, LGALS12,
ACTR8, GTPBP2, NUDT6, NSA2, PMS2, LINC02391, LILRA2, ENSG00000279901, RANBP3, C16orf46-AS1, LOC100287148, ENSG00000230731, SERPINA11, RPAP3, ATAD3B, ENSG00000186184, AL691432.2, LINC00690, MBD5, ECH1, GNPTAB, RPL27A, ENSG00000226652, ATG4B, PSD,
ACAT2, FNTB, TSPAN7, ENSG00000255200, LINC00540, AARS2, PRKAR1B, GCFC2, ITGB2-AS1, SGMS1, TRIM69, ENSG00000231034, AC007953.1, CDV3, SNX25, MCMBP, ENSG00000120709, LOC124906140, TUBB, NFASC, DVL1, RIOK2, GPR158, C4orf36, PPCDC,
AC009812.1, TPM1, ZNF410, PCDH1, CEBPD, LAMTOR2, UBE2G1, RNF123, TGFB1, MAPK8IP2, UGT2A3, PDIA2, IL6ST, AFG2A, BPTF, SHROOM1, SAXO5, KLC2, MIR4437, PATL1-DT, ACYP1, LEMD3, PIK3CD-AS1, TUBB2A, CHPF,
TCEA1, WDR4, SNRPG, ENSG00000225046, ENSG00000258728, ENSG00000257303, CIMIP7, PLEC, AC113615.1, UBTF, DGKZ, CHD1L, LINC00853, GABPB1, CYB561, LUCAT1, TIPRL, CD151, AGMAT, REEP5, YTHDC1, AC023403.1, ZBTB7A, TUBA3FP, ENSG00000213590,
MIR3143, AKAP1-DT, SIPA1L3, AL391069.3, TTC3, DDB1, MEIS1, RN7SL665P, H3Y1, SLC6A6, ENSG00000226098, NAE1, ACTG1, YARS1, TSPYL2, GABRG3, LACTB, SH3BP1, BTN3A1, MACROD1, GPRC5D-AS1, AC010745.4, TRIM8, ABCC6P2, ZNF213,
ENSG00000254275, NEURL3, ATOSB, GBP4, LDLRAP1, RNF166, GCH1, PMS1, PRDX2, ENSG00000224916, MIR618, SLCO2B1, PXMP4, ENSG00000259320, AP001046.1, THAP5, TMEM147-AS1, CSTPP1, DUSP10, IL12A-AS1, CD68, LOC284788, ENSG00000228432, CTHRC1, ENSG00000272677,
AL512625.2, AC022784.3, ENSG00000254638, AC003101.2, LOXL1-AS1, THAP8, N4BP2, PHACTR2, PPP1R2, NOXO1, RMP64, HOMER2, CBX3, AC093752.3, PCSK4, RNU6-1131P, RNF121, BLTP3B, PLPPR3, FOXRED1, ZNF516, AL355075.4, ENSG00000273724, ENSG00000272752, KDM2B,
SH3TC1, KATNA1, ENSG00000231102, BTBD7, PAK1, CNDP2, ADGRG1, ENSG00000254929, HMOX2, APLF, HIC1, ZNF827, CTDNEP1, RASA1, AC068051.1, RNU6-7, LINC00222, ENSG00000264538, LINC00466, SCRIB, TMEM198, LINC01124, FMNL1, NSFL1C, DLG4,
ENSG00000246334, ARHGAP9, AC093915.1, XPO1, MORN2, GSTCD, AC011603.3, EYS, GTF3C1, TSC22D4, SERPINB6, ETF1, PTPRU, EMX1, POLD1, AL451137.2, PDXP-DT, MRPL21, ENSG00000230216, SUN2, IKZF4, SH2D5, SOX18, CDK9, GNS,
SIGMAR1, LOC127814295, BDP1, ENSG00000255819, ENSG00000258457, RAD52, ZNF397, DNAI3, SLC30A4, BRF1, ANKRD10, ENSG00000254427, TRIM26, WFIKKN1, ENSG00000243225, CCDC82, ITGA4, SDHD, MIR548AW, ENSG00000271018, ELL, ENSG00000224366, ENSG00000282827, ZNF76, SH2D3C,
ENSG00000283208, AC011445.1, LOC124900469, UBL4A, AL512444.1, SRRT, ENSG00000252839, SYN1, RSF1, USP12, USP3, A1BG, ENSG00000232912, RBMS1, CSRNP3, AC144836.1, SCHIP1, AP000640.1, ENSG00000275437, RNU6-169P, TMEM161B-DT, KLF13, ATRN, RNF183, HAPLN3,
ENSG00000229407, ENSG00000255073, TRIO, MKKS, ENSG00000258814, NUF2, BAIAP2L1, ENSG00000262703, SELENOW, ENSG00000251184, TMEM127, SCAPER, AC110285.5, PFDN5, COA7, LINC02569, ENSG00000283108, BACE1, HOXC4, IFITM2, ENSG00000233203, NR2F1-AS1, ENSG00000254363, CNPY4, ALDH1L1,
LHX6, ABCG5, ENSG00000267173, ENSG00000258671, RPS7, ENSG00000233684, FAM86EP, DOCK4, YBX3, GNAI2, NCOA7, CASC2, MYADM, C12orf57, RN7SL3, WDR76, AC100775.1, ALS2, ENSG00000225760, ENSG00000279590, ZYX, TAF1A-AS1, MAL2, SLC9D1, ENSG00000259425,
AP3B2, TCTA, SLC39A3, SNORD13, BAZ2B, ENSG00000259348, DSN1, ENSG00000269749, AL078612.1, SLC35A2, CABLES1, EFCAB6, KLRK1, NFKBIB, PRDM2, STARD10, ENSG00000179362, ENSG00000226864, NAV2, PPT2-EGFL8, ENSG00000224277, RNU1-19P, RPL19, MRPL33, HIKESHI,
ENSG00000236200, ZNF559-ZNF177, LPGAT1-AS1, ZNF513, PLIN5, PIK3R3, IAH1, GORASP1, TSPAN4, MIR199A2, ALPL, PLXNA2, NDUFB7, PLPP3, ENSG00000225741, HYAL3, AL080276.2, PMS2P4, CARM1, STAT2, AC006064.1, RNF185, SKIC8, AIMP2, MIR95,
PPHLN1, SET, RSPH14, ZFP36L1, CDR2, GAS2L3, GNB2, G6PC3, LINC02772, CDYL-AS1, SSH3, BBX, CHCHD1, FGFR1, GADD45GIP1, MCCC1, PROSER2, SALL4, NDUFC2-KCTD14, MTIF3, SEC23IP, TSEN15, BLTP2, MIR3613, FSD1,
UVSSA, ENSG00000268186, B4GALNT1, AC073655.2, LLGL1, TRPS1, SCD, ENSG00000269403, ZNF296, PGLYRP2, LDLRAD4, ZCWPW1, ATP5F1E, KRTAP2-4, SLF1, TLX2, PCYT1A, CLDN7, XYLT1, ELOA-AS1, ENSG00000259251, TAS2R13, ALKBH4, AC006058.3, MLLT6,
PFN2, AC007610.2, RAB34, PNN, TIMM22, RNF32, SPACA3, CCDC86P2, TOM1L2, NXNL1, ARCN1, MIR7973-1, PTGR2, KCNH3, BARHL1, TMEM129, ANGPTL8, ENSG00000216324, KANSL1, ANKRD42-DT, MACF1, APBA2, SEC14L4, REPIN1, POU2AF1,
ALG11, SACK1G, RNF208, ENSG00000271284, SLC25A6, SERPINF2, RPL7AP20, PPIL6, FGF9, RHPN2, NAA80, ITPR1, CCDC74B, MRPL44, DDHD1-DT, PYGL, ENSG00000215572, ZNF273, GYPB, ENSG00000224479, REX1BD, GPLD1, L3HYPDH, CACYBP, TERT,
PIM3, NINJ2, AC005920.4, ENSG00000270902, DOK1, SEPTIN10, MTMR12, PRKCI, LINC02014, ASB15, CASP3, CACNB1, ZNF714, LAMP2, AC131235.3, MAGI2, SPINK9, AC114803.1, DUSP11, HHATL, MSANTD2, AKTIP, ENSG00000279708, SLC26A1, DMGDH,
TFDP1, SPCS3, AC108134.3, ZNF423, NAALAD2, ENSG00000246982, TUT7, LINC00189, ARHGAP27, AFAP1, PFN4, SLC37A3, LCOR, GOLGA4, SNHG15, HTR5A, ENSG00000240429, TGFBR3L, AC074257.1, PTPN23-DT, ENSG00000266904, SYT7, MRPS34, TNKS2, ENSG00000279362,
STT3B, LINC01053, DDX42, WRNIP1, PBX3, FAHD2A, NR1H3, CDC42EP4, C16orf95-DT, EFCAB14, MAB21L4, CIMIP6, PCDH9, SH2D6, TRIM28, ENSG00000271569, AC068888.2, RASGEF1C, ENSG00000267282, MOB4, CCDC159, PPM1A, COX5B, ADCY9, SLC1A5,
AL162386.2, TMC8, CCDC74A, ENSG00000279329, TAF8, AKAP19, EMC4, PSD2-AS1, FRG1-DT, ENSG00000246596, LINC00254, PADI4, ENSG00000225416, EXOSC7, BCL7B, AC105429.1, TTYH3, SH3BP5L, INTS6-AS1, CASTOR1, ARFGEF3, TCF4, PDCD1, APOLD1, LOC124904631,
SMTN, EMILIN1, LENG1, MCM3AP, TRIM74, MRPL40, AC011731.1, ZPLD2P, CHI3L1, KCTD13, MIR4746, SLC26A8, ENSG00000267532, DUSP16, LINC02898, CHSY1, MED9, SNORD38A, AIFM3, RHBG, ACTA2, TMEM8B, SLC2A1, ENSG00000248996, LBX2,
TCIRG1, PRRT2, ATP6V0A4, COPZ2, NUMBL, EGFLAM, TPGS1, TARBP1, PILRA, TMIGD3, CEP95, LIN28A, PLEKHA4, MYOF, PPP1R16A, PARGP1, ENSG00000232334, CHDH, SLC25A15, MIR3677, NRSN2, MPG, AKT1, PRKD1, S100Z,
AC079584.2, NPAP1, LINC02288, WNT3, ENSG00000176700, SCARNA2, ENSG00000280388, TANGO2, OBSL1, TPP2, ENSG00000261717, LINC01639, NOVA1-DT, SETBP1, INAVA, DOK7, MBOAT7, LINC01913, VRK3, MLX, ENSG00000223653, RAB11A, ENSG00000258384, CFAP45, AC243585.2,
RPUSD4, AC242988.1, ST6GAL1, ADD3, SLC7A5P1, ELF3, FOSL2, DMBX1, ASGR1, NAB1, ENSG00000273345, SRSF3, BRME1, DNAJB5-DT, SYPL1, ENSG00000258311, FYN, KIAA0319, ENSG00000266101, CSTB, BOLA3-DT, C1QTNF3, ZNF778, FAAP20, CPT1A,
ENSG00000223349, RNU6-55P, NSMCE1-DT, ENSG00000227702, SLC34A1, SUB1, CUL4B, RNF214, CRY2, CNBD2, ZHX3, SYNGR1, FTCDNL1, B4GALT4, AC090023.2, SNORA14B, PTPRA, LGALS9, SCAND1, MCM4, POC5, ENSG00000258117, CLCN3, AC027277.2, IQCH-AS1,
NFE2, PPP1R18, GTF3C3, YBEY, RPLP0P2, HMGN2, ENSG00000269069, MYD88, ARHGEF2, CEACAM1, ESCO2, ZNF75D, AAR2, ATP1B1, ENSG00000249763, TMEM68, AC015802.1, AC009093.4, CHRNA2, OGFR, STK4-DT, AC104564.2, HOXB2, MOV10L1, LINC02289,
LRP4, MIR3664, BPNT2, ZNF790-AS1, PLD6, THAP3, ISLR2, AMMECR1L, SLC11A2, ENSG00000223503, ATP4A, TIMM9, ZNF236-DT, RAB11FIP1, TESMIN, DPP9, CRISP1, BFSP2-AS1, SDC3, RNF220, KCP, MIR6508, MRPS27, RNF43, AP001099.1,
SKAP1, CTDSPL2, NUTF2, PATL2, ENSG00000267268, AP1G1, TRIP12, HYCC2, ZSCAN16, MRPL13, REN, HERC3, ENSG00000215023, IRF2BP1, ENSG00000253133, ENSG00000223508, ZC2HC1A, MRPS2, RLF, COL16A1, SDHAP3, ANKMY2, GOT1, PSMB2, UAP1,
SPRED1, IRX6, RMDN3, ENSG00000263648, LINC01775, IQCB1, ENSG00000186152, UBAC1, ANAPC5, MOV10, TMEM182, NOTCH1, ENSG00000275688, FES, THUMPD3-AS1, OGFRL1, ICAM1, SLC18A2-AS1, SLC4A3, FPR1, ACSS2, ATP6V1B1, TES, KAT5, TBC1D13,
ZNF493, ENSG00000224579, LOC124904890, MYO1F, APOBR, LINC02522, ENSG00000242536, RSPRY1, SPIRE2, ENSG00000280022, ZFHX2, FGFR3, LEMD2, CLASP2, CASP6, AC010542.4, DCP1A, FAM169A, WTAP, TRMT5, MSH6, AP4E1, ADAM8, MALRD1, SOX13,
MEIOB, ZNF260, LOC124900527, CSNK1A1, ENSG00000250644, MIR4317, AC005586.2, TRMT112, ENSG00000227038, RMC1, ENSG00000270243, S1PR2, SCTR-AS1, ENSG00000266117, FGGY, PXYLP1, FEM1A, ENSG00000258325, ENSG00000282804, WDR53, KRT13, ZNF202, ZWILCH, ENSG00000275011, S100A3,
PPP1R9B, MRPL53, RSAD1, TRAK2, RNVU1-26, ACOX2, NMNAT3, CD8A, IQSEC3, DNAJC16, ZKSCAN5, XPNPEP1, GPD2, KRAS, MET, NDUFB10, GOLT1A, CAMKK2, BCRP3, ENC1, ZNF677, VPS37B, NCOA6, PPP1R27, TAOK1,
AC087286.4, BAG4, MIR4422HG, SDHB, COQ2, GATA3-AS1, ENSG00000215790, MRPS30, NUDT18, TMEM220-AS1, ENSG00000229201, GATA5, ENSG00000223575, LINC00941, AC099518.6, CORO1A, LIMA1, FLVCR2, VDAC1P13, PDE5A, MAFA, SIX1, SMG6, RBM8A, STX16,
LOC101929408, CDC25A, POLR1G, IWS1, AC133919.2, SENP1, PCDH7, PITHD1, DMKN, AC003092.1, SYTL1, MXRA8, PIGL, RN7SL176P, TMEM59, DNAJC8, PRTN3, LINC02537, GANAB, ASB6, CLUH, COQ8A, GTPBP3, PITX1-AS1, PTPRE,
ZNF821, NFE2L1-DT, ZNF227, EPB41L4A, MAP2K5-DT, AL358613.2, ACOT2, PPARA, FFAR4, ENSG00000268643, TTPAL, COPB2, SCAMP3, TMX2-CTNND1, ANKRD27, LYZ, MYL6, NCOA2, C20orf204, C4orf46, LIPT1, SNRPD1, XIAP, EIF4H, STARD8,
EPB41L5, PDE4C, AGPAT1, TNFAIP8, RPL4, LETMD1, PDLIM7, FOXP4-AS1, GDF15, STPG1, IP6K2, RN7SL812P, PPP1R11, ENSG00000254537, ACAD9, CEBPG, PNP, IFIT3, TNFAIP3, LINC01732, TNRC18, PSMG3-AS1, ITFG1, AK2, ZNF532,
MAPK12, AC131009.2, ANKRD37, SESN1, CEBPB-AS1, NPTXR, AP001062.2, NFATC3, SNX17, KRT8, GNAO1, KHSRP, CA2, HAX1, ADAM18, RBMS3-AS3, ADAMTSL5, CSHL1, ADPRM, DNAAF8, NINJ1, LINC03034, ENSG00000204528, EDIL3, ENSG00000271855
